negative regulation of regulatory ncRNA-mediated heterochromatin formation
Rattus norvegicus, Gene Ontology annotations

Any process that decreases the frequency, rate or extent of non-coding RNA-mediated heterochromatin formation.

Identifier: GO:0060906
Synonyms: negative regulation of ncRNA-mediated heterochromatin formation; negative regulation of RNAi-mediated heterochromatin assembly
Parent terms: is a regulation of regulatory ncRNA-mediated heterochromatin formation; is a negative regulation of heterochromatin formation; is a negative regulation of gene silencing by regulatory ncRNA
Regulates: negatively regulates regulatory ncRNA-mediated heterochromatin formation
Aspect: biological process
Evidence codes: IBA biological aspect of ancestor

Genes annotated directly (3):
- Eri1 (exoribonuclease 1): involved in, IBA
- Eri2 (ERI1 exoribonuclease family member 2): involved in, IBA
- Eri3 (ERI1 exoribonuclease family member 3): involved in, IBA
